# Impaired Glucose Tolerance (MP:0005293)

Organism: Mus musculus
Source: Enrichr library KOMP2 Mouse Phenotypes 2022
Set type: genes associated with a phenotype
Resource: https://www.mousephenotype.org/

Genes (164):
Aak1, Abcc5, Abcc8, Acadvl, Acox3, Agl, Anapc7, Ap4e1, Apoc4, Aqp1, Bbs5, Bnip3, Bpifc, Cabp5, Hpca, Cacna2d1, Cacnb2, Capn11, Ccdc116, Ccdc50, Ccnd2, Celf4, Chd8, Col14a1, Col4a5,
Commd9, Coq8b, Cpe, Cs, Ctdspl, Cyp7b1, Ddi2, Depdc5, Dhx29, Dis3, Dpm2, Dpp8, Dtnbp1, Dtx4, Dync1h1, E2f3, Eef2kmt, Efr3b, Eif4g2, Exoc3l2, Farsa, Fgb, Foxo3, Fstl1, Fzd3,
Gad2, Gdi2, Ggps1, Ghrh, Gimap6, Glp1r, Gnl1, Golga3, Gpr15, Gpr83, Gpx3, Grik4, Grm3, Herc1, Cpd, Igsf8, Il12b, Il15, Ilrun, Ing5, Insig1, Iqcf1, Iqsec3, Kat2b, Kcnj11,
Kdm3a, Kifap3, Knl1, Krtcap2, Lonrf2, Lyar, Gck, Gckr, Mapkbp1, Marchf6, Pcm1, Meis3, Mettl18, Mpp2, Mrap2, Mtmr3, Myo3a, Nacc1, Nbr1, Ncoa3, Nedd4, Nhlh2, Nisch, Nr2c2, Nrxn1,
Nt5c1b, Odad3, Pald1, Palm, Pard6a, Pax5, Pcdh8, Pclaf, Pdx1, Pigq, Plaat3, Pole2, Polr2f, Pomc, Ppp4r3b, Prdm14, Prdm4, Prdm8, Prkab1, Prss35, Pwwp2b, Rbms1, Rel, Rfx6, Rufy2,
Sack1a, Sec24d, Sfxn5, Sh2b1, Shh, Shld1, Sirpa, Slc12a5, Slc20a2, Slc25a18, Slc26a2, Slc2a13, Slc6a2, Sncb, Steap3, Stxbp1, Surf4, Swt1, Tanc2, Tbccd1, Tead1, Tigd3, Tle4, Tmem273, Tmem41b,
Trappc9, Trim25, Trio, Trpm1, Tspan11, Ttll10, Tulp3, Ube4a, Uggt2, Usp12, Usp30, Vdac1, Vps13b, Zbtb48
